microRNA set: NACC2
Species: Homo sapiens
Database: miEAA, NPInter mature

microRNAs (97):
- hsa-miR-381-3p
- hsa-miR-212-3p
- hsa-miR-590-3p
- hsa-miR-26b-3p
- hsa-miR-129-2-3p
- hsa-miR-375-3p
- hsa-miR-363-3p
- hsa-miR-4262
- hsa-miR-184
- hsa-miR-195-3p
- hsa-miR-4269
- hsa-miR-372-3p
- hsa-miR-526b-3p
- hsa-miR-3129-5p
- hsa-miR-302d-3p
- hsa-miR-489-3p
- hsa-miR-3666
- hsa-miR-30b-3p
- hsa-miR-18b-3p
- hsa-miR-26a-2-3p
- hsa-miR-4295
- hsa-miR-519d-3p
- hsa-miR-3149
- hsa-miR-936
- hsa-miR-199a-3p
- hsa-miR-454-3p
- hsa-miR-589-3p
- hsa-miR-92b-3p
- hsa-miR-30a-3p
- hsa-miR-367-3p
- hsa-miR-548d-3p
- hsa-miR-30c-1-3p
- hsa-miR-181b-5p
- hsa-miR-205-3p
- hsa-miR-200c-3p
- hsa-miR-20b-3p
- hsa-miR-18a-3p
- hsa-miR-181a-3p
- hsa-miR-302a-3p
- hsa-miR-17-3p
- hsa-miR-646
- hsa-miR-32-3p
- hsa-miR-514a-3p
- hsa-miR-429
- hsa-miR-374b-3p
- hsa-miR-302b-3p
- hsa-miR-181d-5p
- hsa-miR-555
- hsa-miR-3163
- hsa-miR-19b-1-5p
- hsa-miR-548c-3p
- hsa-miR-130b-3p
- hsa-miR-106b-3p
- hsa-miR-23b-3p
- hsa-miR-23c
- hsa-miR-222-3p
- hsa-miR-301a-3p
- hsa-miR-93-3p
- hsa-miR-579-3p
- hsa-miR-298
- hsa-miR-130a-3p
- hsa-miR-510-5p
- hsa-miR-4465
- hsa-miR-30e-3p
- hsa-miR-922
- hsa-miR-655-3p
- hsa-miR-3121-3p
- hsa-miR-124-3p
- hsa-miR-92a-1-5p
- hsa-miR-19a-3p
- hsa-miR-1297
- hsa-miR-346
- hsa-miR-424-3p
- hsa-miR-421
- hsa-miR-301b-3p
- hsa-miR-4328
- hsa-miR-514b-3p
- hsa-miR-30d-3p
- hsa-miR-1266-5p
- hsa-miR-302c-3p
- hsa-miR-129-1-3p
- hsa-miR-4277
- hsa-miR-148a-3p
- hsa-miR-4274
- hsa-miR-551b-3p
- hsa-miR-4735-3p
- hsa-miR-23a-3p
- hsa-miR-199b-3p
- hsa-miR-34b-3p
- hsa-miR-25-3p
- hsa-miR-300
- hsa-miR-181c-3p
- hsa-miR-106a-3p
- hsa-miR-100-5p
- hsa-miR-196a-3p
- hsa-miR-200b-3p
- hsa-miR-20a-3p
